DD neuron
Caenorhabditis elegans, WormBase anatomy annotations

Neuron class of six motoneurons, with cell bodies in the ventral cord, which innervate dorsal muscles. Each cell has a short, posteriorly directed and a longer, anteriorly directed process emanating from its cell body. The anterior process has a branch, which leaves the ventral cord as a commissure and runs round to the dorsal cord.

Identifier: WBbt:0005270
Parent terms: is a GABAergic neuron; is a motor neuron
Child terms with annotated genes: DD6 (372); DD5 (421); DD4 (421); DD3 (382); DD2 (381); DD1 (553)
Further genes annotated only to more specific terms: 545

Genes expressed here (60):
- unc-30 (Homeobox domain-containing protein;Homeobox protein unc-30): WBPaper00002082 | enriched, WBPaper00048563
- lin-14 (Protein lin-14): WBPaper00041184
- twk-30 (Fibronectin type-III domain-containing protein): WBPaper00024970 | enriched, WBPaper00048563
- alr-1 (Homeobox ARX homolog alr-1): WBPaper00025052 | enriched, WBPaper00048563
- flp-11 (SPLDEEDFAPESPLQ-amide): WBPaper00024197
- nlp-15 (Neuropeptide-Like Protein): WBPaper00030839
- unc-14 (RUN domain-containing protein): WBPaper00002845; WBPaper00028376
- madd-4 (Protein madd-4): WBPaper00024970 | enriched, WBPaper00048563
- F18H3.1 (SPRY domain-containing protein 7): uncertain, WBPaper00044287
- irx-1 (Putative iroquois-class homeodomain protein irx-1): WBPaper00040363
- gpr-158 (G-protein coupled receptors family 3 profile domain-containing protein): WBPaper00030839
- F55C12.4 (uncharacterized protein): WBPaper00025141; WBPaper00030839
- tiam-1 (DH domain-containing protein): WBPaper00041074
- vab-8 (Kinesin-like protein vab-8): WBPaper00003058
- riok-1 (Serine/threonine-protein kinase RIO1): WBPaper00045385
- tns-1 (Tensin homolog): WBPaper00056803
- syg-2 (Nephrin;Synaptogenesis protein syg-2): WBPaper00033047
- unc-3 (Transcription factor unc-3): WBPaper00003083
- cle-1 (Collagen alpha-1(XVIII) chain;Endostatin domain-containing protein;Fibronectin type-III domain-containing protein): WBPaper00004615 | enriched, WBPaper00048563
- F47B8.3 (Glutaredoxin domain-containing protein): WBPaper00031532
- unc-25 (Glutamate decarboxylase;Glutamate decarboxylase 1): WBPaper00001759; WBPaper00024970 | enriched, WBPaper00048563
- unc-41 (Putative stoned B-like protein): WBPaper00041308 | enriched, WBPaper00048563
- crml-1 (CARMIL pleckstrin homology domain-containing protein): WBPaper00032941; WBPaper00038444
- myrf-1 (Myelin regulatory factor homolog 1, N-terminal): WBPaper00051143
- ilys-4 (lysozyme): WBPaper00024970 | enriched, WBPaper00048563
- unc-42 (Homeobox protein unc-42): WBPaper00003555
- unc-40 (Netrin receptor unc-40): WBPaper00002571
- syg-1 (Ig-like domain-containing protein;Synaptogenesis protein syg-1): WBPaper00030839; WBPaper00033047 | enriched, WBPaper00048563
- mab-9 (T-box protein 12): WBPaper00025141; WBPaper00030839; WBPaper00031616 | enriched, WBPaper00048563
- mod-1 (Serotonin-gated chloride channel mod-1): WBPaper00041535
- hbl-1 (C2H2-type domain-containing protein;Hunchback-like protein): WBPaper00040787
- hmr-1 (Cadherin-related hmr-1): WBPaper00005031 | enriched, WBPaper00048563
- lgc-58 (Ligand-Gated ion Channel): WBPaper00015370
- acr-14 (AcetylCholine Receptor): WBPaper00024970; WBPaper00025141; WBPaper00030839 | uncertain, WBPaper00050949
- acr-12 (AcetylCholine Receptor): WBPaper00024970; WBPaper00042180
- unc-8 (Degenerin unc-8): WBPaper00002646
- gar-3 (Muscarinic acetylcholine receptor gar-3): WBPaper00029114
- srsx-30 (G-protein coupled receptors family 1 profile domain-containing protein): WBPaper00053510
- unc-5 (Netrin receptor unc-5): WBPaper00003924
- snf-11 (Transporter): WBPaper00024600
- zag-1 (Zinc finger E-box-binding homeobox protein zag-1): WBPaper00055360
- ntc-1 (Nematocin): WBPaper00041684
- wrk-1 (Ig-like domain-containing protein): WBPaper00033047 | uncertain
- pat-3 (Integrin beta pat-3): WBPaper00056803
- unc-32 (V-type proton ATPase 116 kDa subunit a 1): WBPaper00004601 | enriched, WBPaper00048563
- lin-29 (C2H2-type domain-containing protein;Zinc finger transcription factor lin-29): partial, WBPaper00055982
- pan-1 (P-granule-associated novel protein 1): WBPaper00061377
- fmi-1 (Cadherin EGF LAG seven-pass G-type receptor fmi-1): uncertain, WBPaper00040906
- rskd-1 (PX domain-containing protein): WBPaper00005281
- ddr-2 (Discoidin domain-containing receptor tyrosine kinase B): WBPaper00050526
- npr-1 (Neuropeptide receptor npr-1): WBPaper00005512
- pde-4 (Phosphodiesterase;putative 3',5'-cyclic-AMP phosphodiesterase pde-4): WBPaper00053207 | partial, WBPaper00053207
- unc-51 (Serine/threonine-protein kinase unc-51): WBPaper00002845; WBPaper00028376
- lgc-46 (putative ligand-gated ion channel 46): WBPaper00030839
- rpy-1 (43 kDa receptor-associated protein of the synapse homolog): WBPaper00024970
- flp-13 (SPSAVPLIRF-amide): WBPaper00024197; WBPaper00024970; WBPaper00025150; 1 more
- lin-4 (ncRNA): WBPaper00041184
- oig-1 (Immunoglobulin domain-containing protein oig-1): WBPaper00024970; WBPaper00046950; WBPaper00048563 | enriched, WBPaper00048563 | uncertain
- mdl-1 (Mad-like protein 1): WBPaper00057155
- atg-13 (Autophagy-related protein 13 homolog): WBPaper00033109

Genes expressed here: WBPaper00034741 (5):
inx-14, inx-3, inx-10, unc-7, unc-9

Genes expressed here: enriched, WBPaper00048563 (186):
flwr-1, dnj-13, M03E7.1, ZK1248.17, F34D10.4, zak-1, mix-1, pld-1, atic-1, srd-60, F26F4.6, cwn-2, tent-5, xrep-4, sng-1, ric-4, lact-4, F21D12.3, aman-2, smc-4, fozi-1, rab-3, Y119D3B.12, itsn-1, F53C3.4,
R07E4.1, cls-2, ccpp-1, CC8.2, Y43F8B.2, nlp-13, nlr-1, lin-10, Y44A6C.1, acr-9, C03C11.1, fcp-1, unc-18, D1079.1, fubl-4, let-2, acdh-1, unc-47, dnbp-1, clh-2, hum-2, csr-1, srlf-24, let-23, rsd-6,
efr-3, clec-72, apa-2, uaf-1, set-26, vrk-1, sad-1, F53C3.5, zfp-3, T23F11.2, T24D5.2, rpap-3, sro-1, twk-43, smvt-1, T14G11.1, clec-209, C13B7.6, cdc-42, spc-1, aat-3, hsp-16.1, let-99, atgp-1, sygl-1,
F14F7.4, Y8A9A.2, Y39E4A.1, dnj-8, molo-1, F46H5.4, tpan-1, B0041.5, C28H8.3, nssp-12, mctp-1, unc-11, pcdr-1, twk-23, nspg-7.2, F25E5.1, T11G6.5, acs-2, F59A3.12, C06E7.2, twk-7, apb-1, acdh-2, mtm-3, B0261.7,
unc-31, unc-46, acly-2, klp-4, F53C3.3, gon-4, tbc-13, mpz-1, pgl-1, pcf-11, F44E5.4, C11E4.6, hsp-110, gex-3, T05H10.1, ptr-24, Y64G10A.7, fbxa-152, cdka-1, F01G4.4, hsp-16.2, hsp-70, C05C10.2, H14E04.3, C09G1.4,
lgc-50, irld-53, Y37E11AL.1, trpp-12, hsp-16.48, twk-12, unc-26, hrpk-2, clh-6, unc-79, T06F4.1, F53C3.6, R107.5, nsf-1, rimb-1, ttn-1, ttr-39, smc-3, sftb-1, E01G4.3, klp-7, mig-13, R106.8, nhr-17, dpy-23,
pdpr-1, arrd-25, dyn-1, phm-2, W07E11.1, unc-64, cah-6, ehs-1, Y19D10A.16, F21C10.10, unc-44, sto-2, adh-1, asd-1, bam-2, acy-4, Y39B6A.7, unc-10, tank-1, enu-3.2, emb-5, cec-6, cdh-4, nsy-1, F33G12.3,
farl-11, gsy-1, vps-35, ufbp-1, icl-1, anoh-2, aldo-1, unc-76, hsp-16.41, srpr-1.1, gcna-1
